abnormal circulating glucagon level
Mus musculus (genes given as human orthologs), Harmonizome dataset MPO Gene-Phenotype Associations

anomaly in the blood concentration of the peptide hormone secreted by the alpha cells of the pancreas that normally plays an important role in regulation of blood glucose concentration, ketone metabolism, and several other biochemical and physiological processes (Mammalian Phenotype Ontology, MP_0002695)

Link: http://www.informatics.jax.org/searches/Phat.cgi?id=MP:0002695
Set type: phenotype
Association: gene-phenotype associations from phenotyping studies of knockout mice
Measurement: association by various assays depending on phenotype

Genes (34):
BRD2, FTO, SLC2A2, ZBTB20, FFAR1, SCG5, CACNA1E, GCGR, PROX1, NQO1, GPER1, SSTR5, SEC61A1, NCOA3, GHR, PCSK1, CHRM3, GPR68, FOXA1, CRH, THRA, LEPR, PDYN, CACNA1B, G6PC3,
CREBBP, MIR375, PITPNA, DBH, RIMS2, GNAS, ONECUT1, KLF15, DPP4
